Macrodontia
Homo sapiens, Harmonizome dataset DisGeNET Gene-Phenotype Associations

Increased size of the teeth, which can be defined as a mesiodistal tooth diameter (width) more than 2 SD above mean for age. Alternatively, an apparently increased maximum width of the tooth. (Human Phenotype Ontology, HP_0001572)

Link: https://www.disgenet.org/browser/0/1/0/C1835095
Set type: phenotype
Association: gene-phenotype associations curated from genetic association studies
Measurement: genetic association by data aggregation from genome-wide association and other genetic association studies

Genes (8):
- ANKRD11 (ankyrin repeat domain 11)
- BRF1 (BRF1 general transcription factor IIIB subunit)
- COL11A1 (collagen type XI alpha 1 chain)
- FARS2 (phenylalanyl-tRNA synthetase 2, mitochondrial)
- GJA1 (gap junction protein alpha 1)
- GRIA3 (glutamate ionotropic receptor AMPA type subunit 3)
- TBC1D24 (TBC1 domain family member 24)
- VPS13B (vacuolar protein sorting 13 homolog B)
